# ankyloglossia

Organism: Mus musculus
Source: Alliance of Genome Resources disease annotations
Evidence codes: TAS traceable author statement

A tongue disease characterized by an unusually short, thick lingual frenulum, a membrane connecting the underside of the tongue to the floor of the mouth.

Associated genes (1):
- Lgr5 (leucine rich repeat containing G protein coupled receptor 5): implicated, TAS (Lgr5<tm1Ah>) PMID:15509778

Identifier: DOID:0060604
Synonyms: Ankyloglossias; partial ankyloglossia; partial ankyloglossias; tongue tie; tongue ties
Parent terms: is a tongue disease
